Compound: PD228074
Species: Homo sapiens
Database: Probes & Drugs

Targets (4):
- KMT2A (lysine methyltransferase 2A): biochemical pActivity 5.6
- MEN1 (menin 1): biochemical pActivity 5.6
- RORC (RAR related orphan receptor C): biochemical pActivity 5.32
- SKA: biochemical pActivity 6.86
